Organism: Mus musculus
Source: miEAA, miRTarBase mature

microRNAs (12):
mmu-let-7a-5p, mmu-let-7b-5p, mmu-let-7c-5p, mmu-let-7d-5p, mmu-let-7e-5p, mmu-let-7f-5p, mmu-let-7g-5p, mmu-let-7i-5p, mmu-miR-1961, mmu-miR-202-3p, mmu-miR-335-3p, mmu-miR-98-5p

microRNA set: Meis2
